microRNA set: microglia differentiation (GO:0014004)
Species: Rattus norvegicus
Database: miEAA, GO Annotations indirect mature

microRNAs (3):
- rno-miR-181c-5p
- rno-miR-199a-5p
- rno-miR-27a-3p
